# positive regulation of fibroblast growth factor receptor signaling pathway (GO:0045743)

Organism: Danio rerio
Source: FishEnrichr library GO Biological Process 2018
Set type: genes annotated to a Gene Ontology biological process

Genes (10):
- dharma (dharma)
- ext2 (exostosin glycosyltransferase 2)
- extl3 (exostosin like glycosyltransferase 3)
- fgfbp3 (fibroblast growth factor binding protein 3)
- ndr1 (nodal-related 1)
- sall1a (spalt-like transcription factor 1a)
- sall4 (spalt-like transcription factor 4)
- sp8b (sp8 transcription factor b)
- sp9 (sp9 transcription factor)
- wnt8a (wingless-type MMTV integration site family, member 8a)
